# Fc-gamma receptor signaling pathway

Organism: Canis lupus familiaris
Source: Gene Ontology annotations
Aspect: biological process
Evidence codes: IBA biological aspect of ancestor; IEA electronic annotation

The series of molecular signals initiated by the binding of the Fc portion of immunoglobulin G (IgG) to an Fc-gamma receptor on the surface of a target cell, and ending with the regulation of a downstream cellular process, e.g. transcription. The Fc portion of an immunoglobulin is its C-terminal constant region.

Genes annotated directly (1):
- FCER1G (Fc epsilon receptor Ig): involved in, IBA; IEA

Genes annotated directly: involved in, IEA (5):
CD247, FCGR1A, FCGR2B, LCK, LOC478984

Further genes annotated to more specific terms (4):
- FCER2 (Fc epsilon receptor II)
- IFNG (interferon gamma)
- MYO1G (myosin IG)
- NOS2 (nitric oxide synthase 2)

Identifier: GO:0038094
Synonyms: Fc-gamma receptor signalling pathway
Parent terms: is a Fc receptor signaling pathway
Child terms with annotated genes: Fc-gamma receptor signaling pathway involved in phagocytosis (4)
